establishment of epithelial cell apical/basal polarity
Danio rerio, ZFIN single-gene phenotypes, by affected structure or process

The specification and formation of the apicobasal polarity of an epithelial cell.

Identifier: GO:0045198
Parent terms: is a polarized epithelial cell differentiation; is a establishment of apical/basal cell polarity; is a establishment or maintenance of epithelial cell apical/basal polarity; is a establishment of epithelial cell polarity
Child terms with annotated genes: establishment of epithelial cell apical/basal polarity involved in camera-type eye morphogenesis (1)
Aspect: biological process

Genes whose perturbation gives this phenotype (2):
- cdh2 (cadherin 2, type 1, N-cadherin (neuronal)): (disrupted) cdh2<m117/m117> ZDB-PUB-090921-21
- dnaaf11 (dynein axonemal assembly factor 11): (disrupted) WT + MO2-dnaaf11 ZDB-PUB-090429-9; (disrupted) dnaaf11<fa20r/fa20r> ZDB-PUB-090429-9

Further genes annotated to more specific terms (1):
lama1
